Set: NUCLEAR ENVELOPE AND NUCLEOCYTOPLASMIC TRANSPORT
Species: Homo sapiens
Database: Enrichr library CM4AI U2OS Protein Localization Assemblies
Set type: subunits of a protein complex or assembly
Resource: https://cm4ai.org/

Genes (48):
ZC3HC1, TRAK1, DIRAS3, AKIRIN1, POM121, SYNE2, LBR, SENP1, TMX4, ARHGAP10, NHSL1, ZBED1, RGPD6, NOPCHAP1, AAAS, SUMO1, GTF3C3, NRM, SUN2, TOR1AIP1, ZBTB1, BRIP1, DTX2, BLTP3A, LEMD2,
TPR, NUP155, ARL6IP6, SUN1, MCM3AP, ATP6V1B1, RANGAP1, TBC1D19, DNAJB2, KLHL11, NUP153, NUP62, LEMD3, ZNF324, DHX37, RAP1GAP2, RAB29, KLHDC2, CCDC77, TMEM201, TOR1A, ANKRD17, CASC3
